GO term: DNA binding
Organism: Bos taurus
Source: Gene Ontology annotations
Aspect: molecular function
Further genes annotated only to more specific terms: 667
Evidence codes: IBA biological aspect of ancestor; IDA direct assay; IEA electronic annotation; ISS sequence or structural similarity
Any molecular function by which a gene product interacts selectively and non-covalently with DNA (deoxyribonucleic acid).
Identifier: GO:0003677
Parent terms: is a nucleic acid binding
Child terms with annotated genes: DNA secondary structure binding (25); bent DNA binding (1); damaged DNA binding (50); double-stranded DNA binding (1072); single-stranded DNA binding (89); DNA binding, bending (12); recombination hotspot binding (3); chromatin DNA binding (80); sequence-specific DNA binding (1168); DNA end binding (3); triplex DNA binding (1); G-quadruplex DNA binding (8); flap-structured DNA binding (1)

Genes annotated directly (11):
- TNP1 (transition protein 1): enables, IEA; ISS; IBA
- HP1BP3 (heterochromatin protein 1 binding protein 3): enables, IEA; ISS; IBA
- DHX9 (DExH-box helicase 9): enables, IDA PMID:7511411
- FOXH1 (forkhead box H1): contributes to, IEA | enables, IEA
- MYOD1 (myogenic differentiation 1): contributes to, ISS
- ERCC1 (ERCC excision repair 1, endonuclease non-catalytic subunit): contributes to, IEA; ISS
- ERCC4 (ERCC excision repair 4, endonuclease catalytic subunit): contributes to, IEA | enables, IEA
- BCL6 (BCL6 transcription repressor): enables, ISS PMID:10490661
- TFPT (TCF3 fusion partner): enables, ISS; IBA
- SMAD2 (SMAD family member 2): contributes to, IEA | enables, IEA
- HMGN2 (high mobility group nucleosomal binding domain 2): enables, IDA PMID:565710

Genes annotated directly: enables, IEA (1011):
POLR2K, CENPT, FBXO21, HEY1, A0A3Q1MFW6, BHLHE40, CIC, OTUD7A, H2AC21, H4C14, FOXJ2, SUPV3L1, CREB1, TOX, ZFX, DEK, ZFHX2, LIG1, MBD3, ZFHX4, LOC132344755, SOX12, HELT, LOC526226, ARID5B,
MYSM1, NFATC1, HOXD4, HOXD9, ZFY, ARID1B, MBD5, ISL2, SIX6, BTAF1, EBF2, E2F3, IKZF1, CENPX, POLR1A, PROP1, LOC112442366, IRF9, ETV3L, TBX19, RFXAP, A0ABI0NWC0, RAD51B, VAX2, NR1D2,
A0ABI0NJH9, TAF9, POLR2C, TSHZ1, DLX1, ONECUT2, ZBTB26, TLX1, RORB, IRF1, MEF2A, MAFK, EP400, DMRTC2, HMG20B, BHLHE41, SREBF1, TREX1, E2F4, NACC1, H1-3, HOXB13, FOXN1, P62803, ADNP,
POU2AF1, ERF, DMBX1, NEUROD2, FOXD2, TBXT, F1MNS7, POU3F1, FOXR1, IRX3, H2BC3, E1B7N2, MUS81, GATA5, NR1H4, RORC, A0AAA9TDR2, NFILZ, FOXB2, DDX41, SOX15, MACROH2A2, MEIS2, P0C0S9, NFATC2,
RUNX2, H2AC20, MYBL1, IRX6, NFKBIZ, TOX2, RAD51, CDK9, HDX, RAX2, H3-3A, AIRE, LHX4, HESX1, HMGA2, E1BMK2, THAP5, RYBP, WRNIP1, H2B, GLIS2, SPIB, ESRRG, KLF16, TTF1,
CRY2, TBP, CERS4, A0AAA9TE47, PAX4, LHX6, UPF1, POU5F1, SOX6, ARID2, H1-0, ZC3H11A, IRF4, HOXB7, POLN, NPAS2, TET3, TNP2, TCFL5, FOSL2, HNF4G, HMBOX1, LOC132344459, DRGX, FOXN2,
CENPA, RARB, GTF3C1, ZFHX3, SOX7, TWNK, FOXE1, SRCAP, SRY, CDX4, HOXB8, DLX5, A0ABI0P367, TOP3A, LHX5, NKX3-2, HOXD11, GATA2, HMX2, NR4A2, RC3H2, HES1, GATA1, H2AJ, G3N1X6,
AKAP9, HMGB4, EEPD1, RAG1, ZZZ3, RFX5, LOC132345710, NKX1-2, HMX3, HMX1, PBX4, HOXC6, TMPO, CUX2, RELB, LYL1, AR, HOXA1, ERCC3, ZNF300, IRX4, NOBOX, SOX14, MGA, NFKB2,
ATF7, ONECUT3, A0AAA9SR86, ZNF445, ARX, CLOCK, RARG, CHD5, TGIF2, SOX13, SOX30, FOXF1, NANOG, TEAD4, SATB1, A0A3Q1LYQ0, A0AAA9SV49, PMS1, TNFAIP3, FOSB, HAND1, CENPW, ZNF16, HOXB4, NEIL3,
DDX11, NR2F6, TCF7L2, ETV2, POGZ, MSH2, BRCA1, SAMD11, PITX1, A0AAA9TJU8, HIVEP3, RTEL1, DMRTB1, HOXC12, NKX1-1, A0AAA9SZG7, WT1, MBD6, KAT6B, APEX2, IRF5, POLE2, FOXK1, HHEX, PRM1,
LEP, THAP9, BEND3, LOC112442552, GBX2, ZNF768, HDAC3, POT1, POU6F2, TERF1, LOC132344729, PITX2, BEND4, PTF1A, PARP1, DMRT1, NCOR1, TBX1, KDM5C, TSHZ2, MEF2D, ZSCAN21, H1-6, WRN, RUNX1,
POLR2B, RAD50, ISX, MAFB, HOMEZ, MCM2, FBXL19, HOXD3, PHOX2A, SMARCA1, STAT6, ATF3, POLD2, FOXJ1, POLR3B, HOXC9, HMGXB4, FOXD3, SIM1, EN1, TBPL2, THAP6, GTF2E2, ATF2, KDM2A,
TOX4, TOPORS, MCM9, CXXC5, BHLHA15, PCNA, RAD51C, LOC132346307, ZNF513, YY1, SEBOX, USF1, NKX6-3, RAX, CENPB, ALX1, BLM, MEF2B, TOP2B, DEAF1, SP110, ERFL, FOXD4, POLDIP2, HES5,
FEV, TAF6, SIM2, SP1, MCMDC2, MCM4, TEAD1, IRX5, KCNIP3, H1-9, NR3C2, BACH2, FOXP2, POU2AF3, SOX8, FOXO6, UIMC1, RAD52, PIN4, H2AC6, FOXB1, NKX3-1, EXO1, TERT, ZBED1,
TRIM28, F1MKV5, DHX58, STAT2, HOXC5, SATB2, GEN1, HOXC4, POU1F1, LBX1, RAG2, ZBTB49, NFIA, EBF1, NR1I2, TBPL1, AKAP8, HOXD13, MYRF, NEIL1, EGR2, RFC3, HMGXB3, RXRG, PDX1,
SNAPC4, TRIM16, BSX, LOC533921, HIST2H3D, POLR2F, LOC619094, BARX1, SHPRH, SIRT6, CERS6, TBX2, SIX1, TAF1A, ZBTB6, PHOX2B, NOTO, NSD2, ZBED5, A0ABI0NUH6, CAMTA2, HOXC11, RABGEF1, OGG1, ZNF395,
RFX3, HOXA7, KDM5A, FOXI1, POU2F3, ZHX2, NFE2, ZBED2, DLX6, HOPX, ARID4B, ORC4, A0AAA9RY85, LIG3, METTL21E, E4F1, ONECUT1, ZNF628, ESR1, PAXBP1, MUTYH, E2F8, POLRMT, FOXI3, MYB,
H2AC10, HOXA13, ERCC2, CERS2, RTF1, ARID3C, SSRP1, ASXL1, SPDEF, BEND7, TIGD4, PBRM1, LCOR, MNT, CEBPG, ORC3, F1MF42, SFPQ, TOP1, SIX5, CDX1, CREB5, PAX8, DNMT3A, A0AAF6ZNZ9,
PRM2, RAD18, CERS3, A0ABI0NRB4, SETBP1, REV3L, LOC100847716, SUPT6H, ELK3, LHX9, HES4, DLX2, HOXD8, POU3F2, MSX2, ETV4, MEOX2, DNTT, H2BC1, IRX1, PIAS4, EBF3, ASCL3, MCM3, CRX,
NR1H3, TBX21, NKX2-5, LMX1B, KAT6A, EVX2, RPA3, NKX2-2, TOX3, ENDOV, ARID5A, NRL, XRCC6, LHX8, A0A3Q1MGF7, LOC112445146, A0A3Q1MJQ1, RFC4, HOXD12, VSX2, NFAT5, H2BN1, FOXP4, ASXL2, E2F7,
POLM, HDAC1, ZNF260, PKNOX1, FOXA2, OTP, NEUROD1, HOXA3, RFC2, PPARD, H2AL3, TBX4, ZBP1, ANKRD1, P01249, NFE2L1, FOXC1, HOXB9, TGIF1, SAP30L, NR2C2, THAP7, OTUD7B, LEF1, HOXD1,
HEY2, MAFF, MYBBP1A, CCNT1, H2AZ2, SLX4, NR6A1, TEAD2, MCM7, POGK, NR2E1, ARID1A, TDP2, PRRX1, HOXB1, IRF8, ZMYND11, MITF, NFE2L3, FOXO3, NR5A2, MCM8, HNF1B, SIN3A, NFATC3,
ESRRB, P68432, MYPOP, POLR2L, IRF7, RXRB, LOC782601, POU4F3, MAFA, MAF, JARID2, ETV5, POU2AF2, SMAD3, TLX2, PKNOX2, SWAP70, FOXE3, NR1I3, BANP, XRCC2, AKAP8L, FOXG1, FOXR2, GCFC2,
THRA, NFIX, ZNF326, GPBP1, LOC511494, ERG, PDCD5, LOC525863, NR4A1, H1-12, LOC526789, A0AAA9S9E6, BATF, MCM6, XPC, A0ABI0P484, DNAJC2, SETDB2, PCBP1, NR4A3, TIAL1, PPARA, FOXA3, H3-3D, PAX9,
LOC528006, HIST1H4D, MYBL2, BARHL2, POLR1C, AIFM2, ZFAND6, INO80, FOXN4, HMGB3, KDM5B, NR2C1, BCLAF3, VDR, RAD51AP1, TBX22, UBTF, EDF1, NFIC, HMG20A, IRF2, POU2F1, NKX6-1, ZNF22, SHOX2,
ELF2, GRHL1, LOC101902808, HOXA4, SMARCA5, SOX11, POLR2J, SETDB1, A0A3Q1LMR9, BMAL1, SSBP1, RXRA, FANCM, HNF1A, GATA6, POLR1D, A0AAA9SKG6, CXXC1, TFEB, H2AX, TBR1, EME2, FOSL1, IKZF3, LOC614881,
EOMES, SOX4, SPO11, CENPBD2, TLR8, HNF4A, TBX5, LHX2, LOC536229, TOP2A, NR3C1, H1-8, BATF3, EBF4, PAX5, H1-5, XRCC4, POU2F2, G3N1T1, MYRFL, GSC, HIF1A, TP63, FOXM1, FOXI2,
SRF, CREM, ASXL3, POLQ, P01250, HOXC10, LOC781679, SREBF2, MAJIN, POU4F1, RARA, HOXC13, HOXA5, ZHX1, TOP3B, HOXA6, NR2E3, PROX1, GABPA, TBX3, ELF4, KLF7, FOXK2, ESX1, GATA4,
SURF6, DBX2, PCBP3, PAX3, FOXO4, NKX2-6, FOXL1, POLR3D, BBX, TFAP2C, GLIS1, GBX1, NFE2L2, NFIL3, MECP2, A0AAA9TRL7, HMGA1, NR1H2, KIF22, RORA, FOXC2, H2BC11, GSC2, MSX1, EN2,
OVOL2, POU6F1, POLB, TEAD3, A0AAA9RXV7, RFC5, TFAP2E, ELF3, REL, FEN1, ERCC6, LMX1A, SIX4, JDP2, HOXB6, MKX, GMEB2, MLX, GTF2F1, TLX3, RFX2, A0ABI0P0R8, ZNF146, H2AL1Q, POLG,
P84227, HOXC8, PCBP2, OTX1, REV1, ATF1, GTF2IRD1, RELA, SOX1, E2F1, GMEB1, POLR2A, XRCC3, CDT1, LYAR, LOC132346643, POU4F2, NTHL1, BAZ2A, A0A3Q1M1Z1, HMGB2, ZNF250, HOXB5, ZBED4, POU3F3,
RBPJL, DCLRE1A, NKX2-8, THAP8, ZEB2, NFKB1, LOC524236, LOC781224, ISL1, H2AZ1, POLE, HSF2, MYCL, GSX1, MPG, NR2F2, FOXP3, MYO18A, DMC1, EP300, DMRTA1, MEOX1, ESRRA, H2AC25, A0AAA9S2K6,
OTX2, PBX1, RAD51D, FOXJ3, LOC100848077, ZBTB32, G3N081, A0AAA9TPY5, LOC107131556, H1-4, RBPJ, DMRTA2, LOC613345, SOX21, KMT2B, NFYC, ETS1, LOC616431, ADNP2, POLK, DLX4, LHX3, ZBTB17, HOXA10, MTERF2,
ESR2, LHX1, POLL, TDG, TBX20, TET1, POLR3C, FOXL3, HOXB3, ILF3, NACC2, MNX1, IRX2, MBD2, BARHL1, ALX4, CENPBD1, ARID4A, GCM1, SHOX, TCF7, H1-2, IFIH1, ELK4, LOC115945178,
MACROH2A1, HBP1, HES7, LOC100297725, CUX1, A0A3Q1LNX0, KMT2A, PRRX2, CERS5, ZNF711, LOC107132619, GSX2, THAP12, SMC1B, H2AC1, WDR62, TERF2, POLA2, F1N1P2, POLR1B, FOXF2, ETV3, H3-5, NKX2-1, DMRT3,
LOC100140695, ZNF341, GCM2, MED1, PROX2, LOC618409, MEIS3, EVX1, CXXC4, ALX3, JUND, SOX10, NFATC4, PRIM2, LOC107131385, POLR3A, RFX6, SOX18, GTF2A1, RFX7, KLF2, A0AAA9SIT7, H3-4, XRCC5, SPI1,
ZHX3, H4C12, ANHX, JUN, PBX3, HEYL, SIX3, GPBP1L1, RPA1, TFAM, ETS2, HES2, TBX15, NKX6-2, SIX2, MAFG, THRB, KDM2B, IGHMBP2, FAN1, PAX2, BAZ2B, EMX2, HOXD10, FOXQ1,
PMS2, SP, PDS5B, ZEB1, FBH1, POLR3H, HOXA2, HINFP, KIN, DLX3, SMARCE1, CTCFL, PAX1, ZFAND5, A0AAA9TKM2, HIVEP1, C7H19orf67, NKX2-4, PITX3, MCM5, TP73, ORC6, NKX2-3, H4C2, TBX10,
TAF1, A0AAA9S6A2, POU3F4, MIXL1, TBX18, POLD1, HOXB2, POLA1, JUNB, ELK1, WDHD1, HLX, ASH1L, BEND6, RUNX3, NCOR2, THAP2, SMARCA2, VSX1, UNCX, TCF7L1, RFX1, SPRTN, EME1, MEIS1,
ZNF512B, CENPC, PGR, F1MP59, DMTF1, G3N2A6, BATF2, FOXN3, LBX2, SOX17, HOXA11, SOX5, VAX1, MAP1S, CDX2, DBX1, POLR2E, PAX6, SUB1, BRIP1, BEND5, NEFH, H1-10, H1-1, A0A3Q1M588,
H2BC5, ZBED3, A0AAA9TJG5, NCOA1, THAP4, HES6, STAT1, EMX1, HMGB1, POLR1E, DMRT2

Genes annotated directly: enables, IEA; ISS (23):
AGER, ALB, APEX1, BACH1, CARF, CEBPA, CEBPB, CENPS, DNA2, DNTTIP1, FOS, HSF1, MEF2C, NFYA, NR5A1, PPARG, RTF2, SMARCB1, STAT3, STAT5A, STAT5B, TP53, WDR48

Genes annotated directly: enables, IEA; IBA (35):
- CHD4 (chromodomain helicase DNA binding protein 4)
- H2BC12 (H2B clustered histone 12)
- ARID3B (AT-rich interaction domain 3B)
- H2BK1 (H2B.K variant histone 1)
- SUBH2BV
- TIGD3 (tigger transposable element derived 3)
- TIGD2 (tigger transposable element derived 2)
- H2AC12 (H2A clustered histone 12)
- G3MWH4
- P62808
- G3N2A3
- JRK (Jrk helix-turn-helix protein)
- H2BC15 (H2B clustered histone 15)
- F1MXH9
- PALB2 (partner and localizer of BRCA2)
- G3N0F3
- DNMT1 (DNA methyltransferase 1)
- TSHZ3 (teashirt zinc finger homeobox 3)
- MBD4 (methyl-CpG binding domain 4, DNA glycosylase)
- G5E6E8
- BANF2 (BANF family member 2)
- ARID3A (AT-rich interaction domain 3A)
- LIG4 (DNA ligase 4)
- SMARCA4 (SWI/SNF related, matrix associated, actin dependent regulator of chromatin, subfamily a, member 4)
- BANF1 (barrier to autointegration nuclear assembly factor 1)
- H2BC26 (H2B clustered histone 26)
- CHD3 (chromodomain helicase DNA binding protein 3)
- JRKL (JRK like)
- TRNP1 (TMF1 regulated nuclear protein 1)
- F1MJU1
- RFC1 (replication factor C subunit 1)
- G3N080
- LOC100301024 (histone H2B type 1-A)
- LOC523458 (histone H2B 1/2)
- TIGD5 (tigger transposable element derived 5)

Genes annotated directly: contributes to, IEA (5):
- GTF3C2 (general transcription factor IIIC subunit 2)
- GTF3C6 (general transcription factor IIIC subunit 6)
- LDB1 (LIM domain binding 1)
- MLXIPL (MLX interacting protein like)
- TAL1 (TAL bHLH transcription factor 1, erythroid differentiation factor)

Genes annotated directly: enables, IBA (21):
NABP1, PHF1, CHTF18, C1D, THRAP3, LIN9, CHD6, DNASE1L3, SPATA24, SMARCAD1, TAF4, NABP2, DNASE1L1, TAF12, ATAD5, PHF19, SMC1A, CHD7, DNASE1, TIMELESS, WDR76

Genes annotated directly: enables, IBA; IEA (7):
- BCLAF1 (BCL2 associated transcription factor 1)
- CHD8 (chromodomain helicase DNA binding protein 8)
- GLYR1 (glyoxylate reductase 1 homolog)
- ILF2 (interleukin enhancer binding factor 2)
- RLF (RLF zinc finger)
- SPTY2D1 (SPT2 chromatin protein domain containing 1)
- TAF4B (TATA-box binding protein associated factor 4b)

Genes annotated directly: enables, ISS; IEA (8):
- COLEC11 (collectin subfamily member 11)
- FOXL2 (forkhead box L2)
- NME1 (non-metastatic cells 1, protein (NM23A) expressed in)
- NME2 (NME/NM23 nucleoside diphosphate kinase 2)
- QRICH1 (glutamine rich 1)
- THAP11 (THAP domain containing 11)
- ZC3H12A (zinc finger CCCH-type containing 12A)
- ZNF512 (zinc finger protein 512)

Genes annotated directly: enables, ISS (14):
ATF4, CCDC25, CGAS, DDIT3, IRF6, MLF1, MYC, NFIB, PKP1, PPARGC1A, SCX, SRRT, TBX6, ZNF219
